Kinase: DCLK2 (doublecortin like kinase 2)
Organism: Homo sapiens
Source: PTMsigDB
Category: kinase substrate sites from in vitro kinase-to-phosphosite screens

Substrates and sites (71):
- ACTN1 (actinin alpha 1): T50
- AKAP12 (A-kinase anchoring protein 12): S143
- ALDOC (aldolase, fructose-bisphosphate C): S17
- AMPD2 (adenosine monophosphate deaminase 2): S109
- ANXA5 (annexin A5): T8
- APC (APC regulator of Wnt signaling pathway): S2623
- CAMSAP2 (calmodulin regulated spectrin associated protein family member 2): S1002; S437
- CAPN2 (calpain 2): T464
- CAT (catalase): S515; T511
- CKB (creatine kinase B): S163
- CNPY2 (canopy FGF signaling regulator 2): S178
- DCLK2 (doublecortin like kinase 2): S374; S47; S51; S55; S361
- EIF3C (eukaryotic translation initiation factor 3 subunit C): S754
- EIF4A1 (eukaryotic translation initiation factor 4A1): S394; T393
- EPRS1 (glutamyl-prolyl-tRNA synthetase 1): S330
- FAM120A (family with sequence similarity 120 member A): S417
- FHL1 (four and a half LIM domains 1): T79
- GPS1 (G protein pathway suppressor 1): S470
- GTF2F1 (general transcription factor IIF subunit 1): T156
- GTF2I (general transcription factor IIi): S681
- H7BZJ3: S1
- HNRNPA2B1 (heterogeneous nuclear ribonucleoprotein A2/B1): S231
- HNRNPF (heterogeneous nuclear ribonucleoprotein F): S265
- HNRNPU (heterogeneous nuclear ribonucleoprotein U): T513
- HSP90AA1 (heat shock protein 90 alpha family class A member 1): T624
- HSPA8 (heat shock protein family A (Hsp70) member 8): T158
- HSPD1 (heat shock protein family D (Hsp60) member 1): T61
- LMO7 (LIM domain 7): S370; S372
- MACF1 (microtubule actin crosslinking factor 1): S2364
- MAP4 (microtubule associated protein 4): S643
- MYH9 (myosin heavy chain 9): S1304; S1915; S1916
- NAP1L1 (nucleosome assembly protein 1 like 1): T64
- NAP1L4 (nucleosome assembly protein 1 like 4): S54
- NME1 (NME/NM23 nucleoside diphosphate kinase 1): T7
- NUP98 (nucleoporin 98 and 96 precursor): S625
- PABPC1 (poly(A) binding protein cytoplasmic 1): T379
- PALLD (palladin, cytoskeletal associated protein): S479
- PARD3 (par-3 family cell polarity regulator): S840
- PCNA (proliferating cell nuclear antigen): S152
- PDIA3 (protein disulfide isomerase family A member 3): S474
- PEA15 (proliferation and apoptosis adaptor protein 15): S116
- PFAS (phosphoribosylformylglycinamidine synthase): T216
- PLEKHA5 (pleckstrin homology domain containing A5): S302
- PLIN3 (perilipin 3): S205; S93; T204
- PLS3 (plastin 3): S339
- PPA1 (inorganic pyrophosphatase 1): T245
- PPP2R5A (protein phosphatase 2 regulatory subunit B'alpha): S472
- PRRC2A (proline rich coiled-coil 2A): S456
- PRRC2C (proline rich coiled-coil 2C): S867
- RAB11FIP1 (RAB11 family interacting protein 1): S500
- RBM14 (RNA binding motif protein 14): S520
- RBM7 (RNA binding motif protein 7): S136
- RPL3 (ribosomal protein L3): T189
- RPS27A (ribosomal protein S27a): S57
- RPS7 (ribosomal protein S7): S4
- RPS8 (ribosomal protein S8): S159
- RRBP1 (ribosome binding protein 1): S803
- SHTN1 (shootin 1): S473
- SPEN (spen family transcriptional repressor): S1268
- SRRM2 (serine/arginine repetitive matrix 2): S1326
- STAT1 (signal transducer and activator of transcription 1): S640
- TIMM44 (translocase of inner mitochondrial membrane 44): S193
- TPI1 (triosephosphate isomerase 1): S195; S204; T205
- TUBB (tubulin beta class I): T285; T290
- TUT4 (terminal uridylyl transferase 4): S831
- UBA5 (ubiquitin like modifier activating enzyme 5): S45
- UBQLN4 (ubiquilin 4): S270
- USP8 (ubiquitin specific peptidase 8): S718
- VHL (von Hippel-Lindau tumor suppressor): S19
- VIM (vimentin): S459
- ZNF326 (zinc finger protein 326): S91
